# PMC3669416-pone.0064838.s001.xls-mHTT-TBP TBP

Organism: Homo sapiens
Source: Enrichr library Rummagene transcription factors
Set type: gene sets mined from supplementary tables of open-access papers
Resource: https://rummagene.com/

Genes (99):
- STUB1 (STIP1 homology and U-box containing protein 1)
- EP300 (EP300 lysine acetyltransferase)
- PRKRA (protein activator of interferon induced protein kinase EIF2AK2)
- SF3B1 (splicing factor 3b subunit 1)
- ADD1 (adducin 1)
- CFLAR (CASP8 and FADD like apoptosis regulator)
- NGFR (nerve growth factor receptor)
- NR1H3 (nuclear receptor subfamily 1 group H member 3)
- NR0B2 (nuclear receptor subfamily 0 group B member 2)
- PSMA3 (proteasome 20S subunit alpha 3)
- NR1H4 (nuclear receptor subfamily 1 group H member 4)
- RBM39 (RNA binding motif protein 39)
- SMC3 (structural maintenance of chromosomes 3)
- TNNT1 (troponin T1, slow skeletal type)
- CHD4 (chromodomain helicase DNA binding protein 4)
- NR3C1 (nuclear receptor subfamily 3 group C member 1)
- APP (amyloid beta precursor protein)
- AR (androgen receptor)
- MAP3K5 (mitogen-activated protein kinase kinase kinase 5)
- ATM (ATM serine/threonine kinase)
- RXRA (retinoid X receptor alpha)
- HDAC1 (histone deacetylase 1)
- GRB2 (growth factor receptor bound protein 2)
- MAPT (microtubule associated protein tau)
- POLR2A (RNA polymerase II subunit A)
- PML (PML nuclear body scaffold)
- MDM2 (MDM2 proto-oncogene)
- SMAD4 (SMAD family member 4)
- PCNA (proliferating cell nuclear antigen)
- HDGF (heparin binding growth factor)
- THRA (thyroid hormone receptor alpha)
- HDAC3 (histone deacetylase 3)
- IRF5 (interferon regulatory factor 5)
- IQGAP1 (IQ motif containing GTPase activating protein 1)
- WT1 (WT1 transcription factor)
- TAF12 (TATA-box binding protein associated factor 12)
- SMARCA4 (SWI/SNF related BAF chromatin remodeling complex subunit ATPase 4)
- POGZ (pogo transposable element derived with ZNF domain)
- NCOA3 (nuclear receptor coactivator 3)
- ID2 (inhibitor of DNA binding 2)
- HNRNPK (heterogeneous nuclear ribonucleoprotein K)
- RPA1 (replication protein A1)
- PHF1 (PHD finger protein 1)
- PPP1R13L (protein phosphatase 1 regulatory subunit 13 like)
- NCOR1 (nuclear receptor corepressor 1)
- MAVS (mitochondrial antiviral signaling protein)
- RARA (retinoic acid receptor alpha)
- RB1CC1 (RB1 inducible coiled-coil 1)
- IMMT (inner membrane mitochondrial protein)
- COIL (coilin)
- HSPA8 (heat shock protein family A (Hsp70) member 8)
- WWOX (WW domain containing oxidoreductase)
- DCTN1 (dynactin subunit 1)
- IKBKB (inhibitor of nuclear factor kappa B kinase subunit beta)
- TOP2A (DNA topoisomerase II alpha)
- SUMO1 (small ubiquitin like modifier 1)
- TBCD (tubulin folding cofactor D)
- SUMO2 (small ubiquitin like modifier 2)
- TP53BP1 (tumor protein p53 binding protein 1)
- CUL1 (cullin 1)
- ANXA7 (annexin A7)
- PSMD4 (proteasome 26S subunit ubiquitin receptor, non-ATPase 4)
- ARMC1 (armadillo repeat containing 1)
- PRKCZ (protein kinase C zeta)
- GSK3B (glycogen synthase kinase 3 beta)
- RPS6KA5 (ribosomal protein S6 kinase A5)
- FKBP3 (FKBP prolyl isomerase 3)
- IRF8 (interferon regulatory factor 8)
- TRIP4 (thyroid hormone receptor interactor 4)
- GADD45G (growth arrest and DNA damage inducible gamma)
- BRD8 (bromodomain containing 8)
- SP1 (Sp1 transcription factor)
- SMAD3 (SMAD family member 3)
- WRN (WRN RecQ like helicase)
- PRKDC (protein kinase, DNA-activated, catalytic subunit)
- MECOM (MDS1 and EVI1 complex locus)
- NR1H2 (nuclear receptor subfamily 1 group H member 2)
- PSME3 (proteasome activator subunit 3)
- SIRT3 (sirtuin 3)
- PRKCD (protein kinase C delta)
- AHR (aryl hydrocarbon receptor)
- MED1 (mediator complex subunit 1)
- RPS14 (ribosomal protein S14)
- FOS (Fos proto-oncogene, AP-1 transcription factor subunit)
- DPH1 (diphthamide biosynthesis 1)
- MSH6 (mutS homolog 6)
- PPP4C (protein phosphatase 4 catalytic subunit)
- DHX30 (DExH-box helicase 30)
- NUDT21 (nudix hydrolase 21)
- ESR1 (estrogen receptor 1)
- NCOA6 (nuclear receptor coactivator 6)
- SSB (small RNA binding exonuclease protection factor La)
- AKT1 (AKT serine/threonine kinase 1)
- SMARCB1 (SWI/SNF related BAF chromatin remodeling complex subunit B1)
- PRMT5 (protein arginine methyltransferase 5)
- SFPQ (splicing factor proline and glutamine rich)
- CBX5 (chromobox 5)
- NAT10 (N-acetyltransferase 10)
- UBC (ubiquitin C)

Study: PMC3669416
